Organism: Homo sapiens
Source: ChEA3 tissue library, cervix
Content: genes co-expressed with the factor in samples of this tissue

Co-expressed genes (300):
MAP3K10, PTPN23, ANO8, MED25, RAVER1, MAP1S, MAP2K7, PTBP1, CC2D1A, ZMIZ2, FBRSL1, BTBD2, PFKL, CYBA, EPS8L2, TMEM259, CSNK1G2, RNF44, AGAP3, AMH, BAG6, SETD1A, PRRC2A, SF3A2, DNM2,
ZBTB7B, DCAF15, PITPNM1, KMT2B, ULK1, SMARCA4, ZC3H3, ABCD1, REXO1, DAZAP1, POLD1, MBD6, DEAF1, DGKZ, TNK2, ARRDC2, THOP1, NR2F6, HPCAL1, ADAMTSL5, TJAP1, CAMSAP3, GRIN2D, UBE2O, FBRS,
RAB11B, SCAF1, SSBP4, PRR12, PIP5K1C, HGS, PNPLA2, SPPL2B, MKNK2, SIN3B, UPF1, PRR14, DVL1, SAMD1, TYK2, RNPEPL1, NCLN, MINK1, ZNF628, REPIN1, DDA1, NCOR2, HMG20B, NR1H2, SCAP,
LRP5, PLPPR2, CRTC2, LIME1, TMEM132A, OGFR, RP11-5A19.5, PPP6R1, ZNF598, ATN1, GRIN1, STRN4, KMT5C, RASSF7, XAB2, DHX37, CHERP, PTOV1, PWWP2B, ABCA2, EGFL7, SNRNP70, ARHGAP45, ANKRD9, CACTIN,
CAPN15, SH2B2, MGAT4B, HCFC1, GALNS, GMEB2, BICRA, BCL9L, MTA1, ZNF282, DDX54, TEAD4, SEMA3B, RAB40C, FKBP8, ATP13A1, PRICKLE3, NLRX1, TRABD, SCNN1D, ZNF787, TMUB1, CLUH, CSK, PHRF1,
WBP2, CDC42EP1, DMPK, ZNF672, ZNF865, DNAAF5, CDC42EP4, LDHD, SBNO2, EMD, RARA, RAI1, SETD1B, DPP7, METTL26, ZNF653, NPRL3, AP2A1, FLYWCH1, SELENOO, FCHO1, GIT1, UNK, SOX18, INO80E,
MBOAT7, CBX2, TCF3, ENGASE, NSMF, CPTP, HSD17B1P1, HDAC7, R3HDM4, CDR2L, TNK1, ATXN2L, PCIF1, ATG4D, ZNF579, ANKRD13B, SLC25A22, ANKRD52, SYMPK, SAP25, ABTB1, MNX1, SEPTIN9, ARAF, CLCN7,
SACK1H, BRAT1, PCSK4, RNF126, PPAN-P2RY11, C1QTNF12, ADAT3, SLC25A39, INPP5E, RP4-583P15.15, IRF3, UCKL1, ZNRF2P1, AGPAT2, FBXL16, RHBDF2, AXIN1, BGLAP, TSPAN4, C1QL1, CORO7, GORASP1, CENPT, AKAP8, INTS1,
KLF16, KCNAB2, PCGF2, PKN3, DENND4B, CLASRP, LTBP4, CYP2W1, PKN1, ZYX, MATK, SAMD10, AP3D1, STXBP2, U2AF2, SIPA1, RP13-128O4.3, UNC119, FHIP2B, SLC19A1, ALG3, PDE6G, ABTB2, ACADS, AC112497.1,
GZMM, TTLL12, MFSD12, ADM5, ZC3H18, PRKCSH, KLC2, GTPBP3, RPAP1, PAK4, TMEM161A, STRA13, TCEA2, TSC22D4, SLC16A8, SIRT6, GAK, SGSM3, JUND, TWF2, NBEAL2, PELP1, CDC34, NOXA1, INPPL1,
SYNGR2, MEF2D, DHX30, CARM1, MLST8, FHOD1, DMTN, PNKP, NCKIPSD, ZDHHC8, SH3GL1, CCNO, C1orf159, ARHGDIA, NDOR1, ZNF524, SHKBP1, LGALS3BP, MRPL4, PAQR4, POLR2A, MIF, TMEM94, SCYL1, ZNF385A,
TRADD, UBALD1, ADGRE5, FURIN, MISP, COPE, RIN1, MEF2B, MAD1L1, RHOT2, SAMD4B, E2F1, AKAP8L, PPP1R12C, GATA2, HSD3B7, MIER2, FAM222A, PPP1R13L, SLC38A10, YIF1B, NHSL3, ORAI1, JUP, GTPBP1

Transcription factor: DOT1L (DOT1 like histone lysine methyltransferase)
